BABAM2 (Homo sapiens): relations recorded in MSigDB transcription factor motif sets

BABAM2 has its expression controlled by ATF1; ATF2; ATF3; CREB1; ETS2; FOXA1; JUN; LEF1; NKX2-1; NR2F2; PPARA; SP1; TCF3; TFCP2; ZBTB14.